# DNA N-glycosylase activity

Organism: Candida dubliniensis CD36
Source: Gene Ontology annotations
Aspect: molecular function
Evidence codes: IEA electronic annotation

Catalysis of the removal of damaged bases by cleaving the N-C1' glycosidic bond between the target damaged DNA base and the deoxyribose sugar. The reaction releases a free base and leaves an apurinic/apyrimidinic (AP) site.

Genes annotated directly (1):
- FPG1 (Fpg1p): enables, IEA

Further genes annotated to more specific terms (2):
- NTG1 (bifunctional N-glycosylase/AP lyase)
- CD36_86500 (uncharacterized protein)

Identifier: GO:0019104
Synonyms: DNA glycosylase activity
Parent terms: is a hydrolase activity, hydrolyzing N-glycosyl compounds; is a catalytic activity, acting on DNA
Child terms with annotated genes: mismatch base pair DNA N-glycosylase activity (1); oxidized base lesion DNA N-glycosylase activity (1)
